Therapeutic Target Database, literature-reported target

Drugs by highest clinical status
Investigative: Pyrophosphate 2- (inhibitor)

Function: Converts guanine to guanosine monophosphate, and hypoxanthine to inosine monophosphate. Transfers the 5- phosphoribosyl group from 5-phosphoribosylpyrophosphate onto the purine. Works with guanine, hypoxanthine and xanthine. Plays a central role in the generation of purine nucleotides through the purine salvage pathway.
Class: Pentosyltransferase
Synonyms: LACZ of Plasmodium falciparum (isolate K1 / Thailand); HGXPRTase; HGXPRT; HGPRT of Plasmodium falciparum (isolate K1 / Thailand)
Gene: Malaria LACZ
Target: Plasmodium Hypoxanthine-guanine-xanthine phosphoribosyltransferase (Malaria LACZ)
